BENZNIDAZOLE
Homo sapiens, Probes & Drugs

Targets (4):
- AMPC: biochemical pActivity 5.25
- CYP2D6 (cytochrome P450 family 2 subfamily D member 6 (gene/pseudogene)): cellular pActivity 4.11
- CYP3A4 (cytochrome P450 family 3 subfamily A member 4): cellular pActivity 4.01
- OPRK1 (opioid receptor kappa 1): biochemical pActivity 4.68
